primitive erythrocyte differentiation
Gallus gallus, Gene Ontology annotations

Erythrocyte differentiation which occurs as part of the process of primitive hemopoiesis.

Identifier: GO:0060319
Synonyms: primitive erythropoiesis; primitive RBC differentiation; primitive red blood cell differentiation
Parent terms: is a erythrocyte differentiation; part of primitive hemopoiesis
Aspect: biological process
Evidence codes: IMP mutant phenotype

Genes annotated directly (1):
- ACE (angiotensin I converting enzyme): involved in, IMP PMID:15367438
